# Endothelial progenitor cell, Small intestine

Organism: Mus musculus
Source: CellMarker 2.0
Tissue: Small intestine
Condition: normal

Marker genes (1):
- Neurog3 (neurogenin 3): experiment (PMID 31668390)

Cell Ontology: CL:0002619
Papers: Rfx6 promotes the differentiation of peptide-secreting enteroendocrine cells while repressing genetic programs controlling serotonin production. Molecular metabolism 2019 (PMID 31668390)
